# detection of chemical stimulus involved in sensory perception of sour taste (GO:0001581)

Organism: Homo sapiens
Source: miEAA, GO Annotations indirect mature

microRNAs (1):
hsa-miR-335-5p
